Organism: Homo sapiens
Source: Enrichr library PhenGenI Association 2021
Set type: genes mapped to variants associated with a trait
Resource: https://www.ncbi.nlm.nih.gov/gap/phegeni

Genes (33):
RPS6P4, TOMM22P6, GRM8, RAB3GAP2, PLCL1, RNU6-72P, ABCC13, RPS4XP2, FGF14-AS2, KRT18P21, LOC152225, RNF148, XRCC6P5, HSPA13, AKAP12, PGAM4P2, CDH18, SLITRK6, PRNP, PCDH7, RPSAP8, STAB2, NEIL3, MAPRE1P2, ANKRD7,
AMPH, SATB2, TPP2, NRXN3, PIK3C2B, GTF3AP6, TAS2R16, RPL31P39

Gene set: Abdominal Fat
